Relations of Homo sapiens PNPO in MSigDB transcription factor motif sets, through Pathway Commons

PNPO has its expression controlled by TCF3; ZEB1.